gga-miR-29c-5p
Gallus gallus, miRDB v6.0

Method: targets predicted by MirTarget, scored from 50 to 100; a score above 80 is most likely real

Predicted targets, score 80 to 90 (7):
CPSF6, RERGL, PRKCH, IL2RB, CPED1, H2AFYMACROH2A1, SYT10

Predicted targets, score 90 to 100 (2):
- CDH1 (cadherin 1)
- IRX5 (iroquois homeobox 5)
